metanephric smooth muscle tissue development (GO:0072208)
Homo sapiens, miEAA, GO Annotations indirect mature

microRNAs (7):
hsa-miR-200c-3p, hsa-miR-26b-5p, hsa-miR-106b-5p, hsa-miR-17-5p, hsa-miR-451a, hsa-miR-93-5p, hsa-miR-21-5p
